Organism: Rattus norvegicus
Source: miEAA, GO Annotations indirect mature

microRNAs (3):
rno-miR-124-3p, rno-miR-221-5p, rno-miR-29b-3p

microRNA set: establishment of Sertoli cell barrier (GO:0097368)
